# (S)-citramalyl-CoA lyase activity

Organism: Mus musculus
Source: Gene Ontology annotations
Aspect: molecular function
Evidence codes: IBA biological aspect of ancestor; IDA direct assay; IEA electronic annotation; ISO sequence orthology; ISS sequence or structural similarity

Catalysis of the reaction: (3S)-citramalyl-CoA = acetyl-CoA + pyruvate.

Genes annotated directly (1):
- Clybl (citrate lyase beta like): enables, IDA PMID:29056341; IEA; ISS; IBA; 1 more

Identifier: GO:0047777
Parent terms: is a oxo-acid-lyase activity
